# late endosome to vacuole transport via multivesicular body sorting pathway (GO:0032511)

Organism: Caenorhabditis elegans
Source: WormEnrichr library Coexpression Predicted GO Biological Process 2018
Set type: genes predicted for the term from their co-expression with genes already linked to it

Genes (117):
- acl-9 (Phospholipid/glycerol acyltransferase domain-containing protein)
- apc-11 (Anaphase-promoting complex subunit 11)
- aps-2 (AP complex subunit sigma)
- arch-1 (Protein archease-like)
- arl-1 (ADP-ribosylation factor-like protein 1)
- arl-5 (ADP-ribosylation factor-like protein 5)
- arv-1 (Protein ARV)
- arx-7 (Actin-related protein 2/3 complex subunit 5)
- atg-13 (Autophagy-related protein 13 homolog)
- atg-5 (Autophagy-related protein 5)
- bir-1 (Chromosomal passenger complex protein bir-1)
- blos-1 (Biogenesis of lysosome-related organelles complex 1 subunit 1)
- blos-2 (Biogenesis of lysosome-related organelles complex 1 subunit 2)
- blos-4 (Biogenesis of lysosome-related organelles complex 1 subunit 4)
- C01A2.4 (Charged multivesicular body protein 2b)
- C11D2.7 (PUA domain-containing protein)
- C34D4.4 (putative Golgi apparatus membrane protein-like protein C34D4.4)
- C43E11.9 (60S ribosome subunit biogenesis protein NIP7 homolog)
- ccnk-1 (Cyclin-like domain-containing protein)
- cfap-20 (Cilia- and flagella-associated protein 20)
- cfim-1 (Cleavage and polyadenylation specificity factor subunit 5)
- cic-1 (Cyclin-C)
- cks-1 (Cyclin-dependent kinases regulatory subunit)
- clk-1 (NADPH-dependent 3-demethoxyubiquinone 3-hydroxylase, mitochondrial)
- cni-1 (Protein cornichon homolog 1)
- crls-1 (Cardiolipin synthase (CMP-forming))
- dad-1 (Dolichyl-diphosphooligosaccharide--protein glycosyltransferase subunit dad-1)
- der-2 (Derlin-2)
- dhfr-1 (Putative dihydrofolate reductase)
- dlc-1 (Dynein light chain 1, cytoplasmic)
- dnj-21 (Mitochondrial import inner membrane translocase subunit TIM14)
- dpy-30 (Dosage compensation protein dpy-30)
- emc-6 (ER membrane protein complex subunit 6)
- emg-1 (Ribosomal RNA small subunit methyltransferase nep-1)
- exos-7 (Ribosomal RNA-processing protein 42)
- F22B5.10 (Calcium load-activated calcium channel homolog)
- F25G6.8 (Signal recognition particle 14 kDa protein)
- F25H9.7 (Succinate dehydrogenase assembly factor 3)
- F26D11.1 (Gluconokinase)
- F44E2.6 (Peptide-methionine (R)-S-oxide reductase;putative methionine-R-sulfoxide reductase B)
- F45G2.9 (rRNA methyltransferase 2, mitochondrial)
- F45H10.2 (Cytochrome b-c1 complex subunit 8)
- F49C12.11 (Translation machinery-associated protein 7 homolog)
- fndc-1 (FUN14 domain-containing protein fndc-1)
- frh-1 (Frataxin, mitochondrial)
- gut-2 (U6 snRNA-associated Sm-like protein LSm2)
- hsb-1 (Heat shock factor-binding protein 1)
- idi-1 (isopentenyl-diphosphate Delta-isomerase)
- immp-2 (Mitochondrial inner membrane protease subunit 2;Peptidase S26 domain-containing protein)
- josd-1 (ubiquitinyl hydrolase 1)
- lsm-1 (U6 snRNA-associated Sm-like protein LSm1)
- lsm-3 (U6 snRNA-associated Sm-like protein LSm3)
- M106.7 (DNA-directed RNA polymerase III subunit RPC9)
- mag-1 (Protein mago nashi homolog)
- mals-1 (Mitochondrial Assembly of ribosomal Large Subunit)
- mdt-10 (Mediator of RNA polymerase II transcription subunit 10)
- mdt-18 (Mediator of RNA polymerase II transcription subunit 18)
- mdt-20 (Mediator of RNA polymerase II transcription subunit 20)
- mif-3 (MIF-like protein mif-3)
- mrpl-10 (Large ribosomal subunit protein uL10m)
- mrpl-23 (Large ribosomal subunit protein uL23m)
- mrps-11 (Ribosomal protein S11)
- mrps-21 (Mitochondrial Ribosomal Protein, Small)
- mutd-1 (Biogenesis of lysosome-related organelles complex 1 subunit 5)
- mvb-12 (Multivesicular body subunit 12A)
- mxl-1 (Max-like protein 1)
- ndx-4 (Bis(5'-nucleosyl)-tetraphosphatase)
- nepr-1 (Nuclear envelope phosphatase-regulatory subunit 1 homolog;Transmembrane protein 188)
- nfyc-1 (Nuclear transcription factor Y subunit nfyc-1)
- nstp-1 (UAA transporter)
- nxt-1 (NTF2-related export protein)
- pen-2 (Gamma-secretase subunit pen-2)
- phip-1 (Sex-regulated protein janus-B)
- popl-5 (Ribonuclease P/MRP protein subunit POP5)
- prel-1 (PRELI/MSF1 domain-containing protein)
- rer-1 (Protein RER1 homolog)
- rfk-1 (riboflavin kinase)
- rnf-5 (E3 ubiquitin ligase rnf-5;RING finger protein 5;RING-type E3 ubiquitin transferase)
- rnp-3 (RRM domain-containing protein)
- rpb-9 (DNA-directed RNA polymerase II subunit rpb-9)
- sand-1 (Vacuolar fusion protein MON1 homolog)
- sftb-6 (Splicing factor 3B subunit 6-like protein)
- sftd-3 (Vesicle transport protein)
- sid-5 (Systemic RNA interference defective protein 5)
- skr-1 (Skp1-related protein)
- snap-29 (Soluble NSF attachment protein 29)
- sorf-1 (Suppressor of organelle fusion 1)
- spcs-1 (Signal peptidase complex subunit 1)
- spcs-2 (Signal peptidase complex subunit 2)
- swt-4 (Sugar transporter SWEET)
- T03F1.12 (Protein SYS1 homolog)
- T07A9.12 (uncharacterized protein)
- T13F2.2 (Putative RNA polymerase II transcriptional coactivator)
- taf-10 (Transcription initiation factor TFIID subunit 10)
- taf-13 (Transcription initiation factor TFIID subunit 13)
- tin-10 (Mitochondrial import inner membrane translocase subunit Tim10)
- tmem-208 (Transmembrane protein 208)
- tomm-7 (Mitochondrial import receptor subunit TOM7 homolog)
- tpk-1 (thiamine pyrophosphokinase 1)
- trpp-1 (Trafficking protein particle complex subunit)
- trpp-3 (Trafficking protein particle complex subunit 3 homolog)
- trpp-5 (Trafficking protein particle complex subunit 5)
- trpp-6 (Trafficking protein particle complex subunit 6B)
- trx-4 (Thioredoxin)
- ubc-14 (Ubiquitin-conjugating enzyme E2 G2)
- ubc-16 (Ubiquitin-conjugating enzyme E2 W)
- ubh-2 (Ubiquitin carboxyl-terminal hydrolase)
- unc-69 (Short coiled-coil protein;Short coiled-coil protein homolog)
- vhl-1 (von Hippel-Lindau tumor suppressor homolog)
- vps-22 (Vacuolar-sorting protein SNF8)
- vps-29 (Vacuolar protein sorting-associated protein 29)
- W09G3.8 (Immediate early response 3-interacting protein 1)
- Y39B6A.3 (Iron-sulfur cluster assembly 1 homolog, mitochondrial)
- Y39B6A.34 (APOPT family protein Y39B6A.34, mitochondrial;COA8 family protein Y39B6A.34, mitochondrial)
- Y41E3.8 (Glycine Rich Secreted Protein)
- Y57G11C.33 (Ras modification protein ERF4)
- Y74C10AL.2 (Transmembrane protein 50A)
